# 15543619-SuppTable1

Organism: Homo sapiens
Source: Harmonizome dataset GeneSigDB Published Gene Signatures
Set type: PubMedID
Association: gene-PubMedID associations by PubMedID of publication reporting gene signature
Measurement: association by data aggregation

Genes (31):
- ANKLE2 (ankyrin repeat and LEM domain containing 2)
- ARC (activity regulated cytoskeleton associated protein)
- ARHGEF17 (Rho guanine nucleotide exchange factor 17)
- ARL4C (ARF like GTPase 4C)
- CLSTN1 (calsyntenin 1)
- CRADD (CARD and death domain containing adaptor protein)
- DDB1 (damage specific DNA binding protein 1)
- DICER1 (dicer 1, ribonuclease III)
- FAM91A1 (family with sequence similarity 91 member A1)
- FGFR1 (fibroblast growth factor receptor 1)
- FNTA (farnesyltransferase, CAAX box, subunit alpha)
- HDLBP (high density lipoprotein binding protein)
- HERC2P9 (HERC2 pseudogene 9)
- HNRNPL (heterogeneous nuclear ribonucleoprotein L)
- IL9R (interleukin 9 receptor)
- KIAA0513 (KIAA0513)
- KPNB1 (karyopherin subunit beta 1)
- MTA1 (metastasis associated 1)
- NFIC (nuclear factor I C)
- NR2C1 (nuclear receptor subfamily 2 group C member 1)
- POLB (DNA polymerase beta)
- SH3BP1 (SH3 domain binding protein 1)
- SMARCA4 (SWI/SNF related BAF chromatin remodeling complex subunit ATPase 4)
- SMARCB1 (SWI/SNF related BAF chromatin remodeling complex subunit B1)
- STAT4 (signal transducer and activator of transcription 4)
- STK39 (serine/threonine kinase 39)
- TBXA2R (thromboxane A2 receptor)
- TP53 (tumor protein p53)
- UBR5 (ubiquitin protein ligase E3 component n-recognin 5)
- UPF2 (UPF2 regulator of nonsense mediated mRNA decay)
- ZFC3H1 (zinc finger C3H1-type containing)

Study: PMID:15543619
Link: http://genesigdb.org/genesigdb/signaturedetail.jsp?signatureId=15543619-SuppTable1
